# RIP-mediated NFkB activation via ZBP1

Organism: Rattus norvegicus
Source: Reactome, Enrichment Map gene sets
Note: members projected from human orthologs

Genes (11):
Nfkb2, Nkiras1, Nfkbia, Nkiras2, Dhx9, Nfkbib, Ikbkg, Myd88, Rela, Ikbkb, Chuk

Identifier: 10184635
